GO term: positive regulation of transmission of nerve impulse
Species: Bos taurus
Database: Gene Ontology annotations
Description: Any process that activates, maintains or increases the frequency, rate or extent of transmission of a nerve impulse, the sequential electrochemical polarization and depolarization that travels across the membrane of a neuron in response to stimulation.
Identifier: GO:0051971
Synonyms: positive regulation of conduction of nerve impulse; up regulation of transmission of nerve impulse; up-regulation of transmission of nerve impulse; upregulation of transmission of nerve impulse
Parent terms: is a positive regulation of cell communication; is a positive regulation of nervous system process; is a regulation of transmission of nerve impulse
Regulates: positively regulates transmission of nerve impulse
Child terms with annotated genes: positive regulation of neuronal action potential (1)
Aspect: biological process
Evidence codes: IBA biological aspect of ancestor; IEA electronic annotation; ISS sequence or structural similarity

Genes annotated directly (3):
- CARTPT (CART prepropeptide): involved in, ISS; IEA
- CHRNB4 (cholinergic receptor nicotinic beta 4 subunit): involved in, IEA
- HCRT (hypocretin neuropeptide precursor): involved in, IBA

Further genes annotated to more specific terms (1):
- GBA1 (glucosylceramidase beta 1)
